identical protein binding
Candida parapsilosis CDC317, Gene Ontology annotations

Binding to an identical protein or proteins.

Identifier: GO:0042802
Synonyms: isoform-specific homophilic binding
Parent terms: is a protein binding
Child terms with annotated genes: protein homodimerization activity (4)
Aspect: molecular function
Evidence codes: IEA electronic annotation

Genes annotated directly (1):
- SLA1 (cytoskeletal protein-binding protein): enables, IEA

Further genes annotated to more specific terms (4):
TBF1, MGE1, GPD1, GPD2
